Factor: ces-1 (C2H2-type domain-containing protein) (part 1 of 2)
Species: Caenorhabditis elegans
Database: GTRD 18.06
Method: at least one ChIP-seq meta-cluster of the factor in the promoter, -1000 to +100 bp from the transcription start site

Bound genes (3667):
21ur-10002 21ur-10061 21ur-1010 21ur-10101 21ur-10111 21ur-10205 21ur-10291 21ur-10342 21ur-10433 21ur-1052 21ur-10547 21ur-10562 21ur-1058 21ur-10581 21ur-10704 21ur-10710 21ur-10797 21ur-10890 21ur-10906 21ur-10927 21ur-11014 21ur-11063 21ur-11125 21ur-11187 21ur-11203
21ur-11207 21ur-11233 21ur-11246 21ur-11280 21ur-1131 21ur-11368 21ur-11396 21ur-11527 21ur-11529 21ur-11603 21ur-11604 21ur-11624 21ur-11631 21ur-11678 21ur-11692 21ur-11743 21ur-11767 21ur-11780 21ur-11826 21ur-11847 21ur-11966 21ur-12029 21ur-12107 21ur-12119 21ur-12120
21ur-12247 21ur-12252 21ur-12264 21ur-12279 21ur-12284 21ur-12294 21ur-12378 21ur-12388 21ur-12466 21ur-12492 21ur-12499 21ur-12567 21ur-126 21ur-1261 21ur-12646 21ur-12756 21ur-12807 21ur-12812 21ur-12859 21ur-12952 21ur-13046 21ur-13048 21ur-13066 21ur-13083 21ur-13120
21ur-13135 21ur-13138 21ur-13155 21ur-13185 21ur-13218 21ur-13227 21ur-13233 21ur-13262 21ur-13310 21ur-13399 21ur-13468 21ur-13495 21ur-13531 21ur-13550 21ur-13559 21ur-1359 21ur-13616 21ur-13643 21ur-1368 21ur-13751 21ur-13771 21ur-13802 21ur-13808 21ur-13810 21ur-13873
21ur-13979 21ur-14004 21ur-14011 21ur-14027 21ur-14033 21ur-14096 21ur-14109 21ur-14112 21ur-14161 21ur-14241 21ur-14295 21ur-14312 21ur-14361 21ur-1445 21ur-14492 21ur-14516 21ur-14645 21ur-14646 21ur-14704 21ur-14793 21ur-14797 21ur-14806 21ur-14859 21ur-1489 21ur-150
21ur-15008 21ur-15024 21ur-15064 21ur-15068 21ur-15175 21ur-1520 21ur-15210 21ur-15211 21ur-15243 21ur-15257 21ur-15388 21ur-15416 21ur-15445 21ur-15510 21ur-15589 21ur-15640 21ur-15670 21ur-157 21ur-1578 21ur-1581 21ur-1645 21ur-1677 21ur-1688 21ur-1804 21ur-1867
21ur-1908 21ur-2072 21ur-2237 21ur-2354 21ur-2361 21ur-2381 21ur-2403 21ur-2417 21ur-2427 21ur-2542 21ur-2546 21ur-2575 21ur-2664 21ur-2745 21ur-2841 21ur-3013 21ur-3019 21ur-3037 21ur-3052 21ur-3106 21ur-3136 21ur-3140 21ur-3174 21ur-3209 21ur-3219
21ur-3220 21ur-3240 21ur-3285 21ur-3322 21ur-3416 21ur-3450 21ur-3500 21ur-3552 21ur-3666 21ur-3686 21ur-3742 21ur-3824 21ur-3835 21ur-3838 21ur-3867 21ur-3995 21ur-4000 21ur-409 21ur-4138 21ur-4161 21ur-4183 21ur-4225 21ur-4239 21ur-4318 21ur-4548
21ur-4553 21ur-4615 21ur-4621 21ur-4656 21ur-4665 21ur-4695 21ur-477 21ur-4773 21ur-4913 21ur-4977 21ur-5028 21ur-5108 21ur-5114 21ur-5389 21ur-5406 21ur-5528 21ur-5608 21ur-5629 21ur-5697 21ur-5794 21ur-592 21ur-5939 21ur-6126 21ur-6144 21ur-615
21ur-62 21ur-6245 21ur-6279 21ur-6357 21ur-6358 21ur-6372 21ur-6379 21ur-6396 21ur-6465 21ur-6499 21ur-6500 21ur-6533 21ur-6540 21ur-6580 21ur-6624 21ur-6651 21ur-6662 21ur-6669 21ur-6679 21ur-6721 21ur-6864 21ur-6877 21ur-6942 21ur-6964 21ur-6986
21ur-7012 21ur-7041 21ur-7067 21ur-7216 21ur-723 21ur-7252 21ur-7255 21ur-7304 21ur-7330 21ur-7388 21ur-7583 21ur-7597 21ur-7725 21ur-7729 21ur-7817 21ur-7869 21ur-7896 21ur-7899 21ur-7920 21ur-7926 21ur-7955 21ur-8002 21ur-8054 21ur-8120 21ur-8306
21ur-8310 21ur-8327 21ur-8344 21ur-8385 21ur-8397 21ur-844 21ur-847 21ur-848 21ur-8595 21ur-8618 21ur-863 21ur-8645 21ur-8655 21ur-8660 21ur-8702 21ur-8735 21ur-8739 21ur-8870 21ur-8889 21ur-8942 21ur-8961 21ur-9015 21ur-9052 21ur-9103 21ur-9108
21ur-9141 21ur-9144 21ur-9155 21ur-9214 21ur-9282 21ur-944 21ur-9589 21ur-9624 21ur-9639 21ur-9664 21ur-97 21ur-9747 21ur-9821 21ur-9893 21ur-9962 2L52.2 aakb-1 aakg-2 aatf-1 abcf-1 abhd-12 abi-1 abtm-1 abts-1 acc-1
ace-2 acin-1 acl-1 acr-12 acs-19 acs-6 act-1 act-2 acy-1 ada-2 add-1 adm-2 adpr-1 aex-6 agef-1 agl-1 agt-2 AH10.8 AH9.7 aha-1 ahsa-1 ain-1 aip-1 aipl-1 air-2
aka-1 akap-1 akap-17A akir-1 akt-2 aldo-1 alg-2 alg-5 algn-11 algn-14 alh-6 alh-9 ama-1 anc-1 anr-20 anr-38 apa-2 apb-1 apg-1 apl-1 apm-3 aprt-1 aps-1 aps-2 aps-3
apt-9 apy-1 arf-1 arf-5 arf-6 ari-1.1 arle-14 arp-1 arp-11 arrd-15 arrd-4 arv-1 arx-2 arx-3 arx-4 arx-5 arx-7 asg-2 ash-2 atad-3 atfs-1 atg-16.1 atg-16.2 atg-3 atgp-1
atgp-2 athp-1 atm-1 atp-1 atp-3 attf-2 attf-3 attf-5 atx-2 ave-1 B0001.10 B0001.12 B0034.14 B0034.15 B0034.8 B0034.9 B0035.15 B0035.19 B0041.8 B0041.9 B0205.12 B0205.8 B0207.6 B0222.10 B0228.1
B0228.6 B0244.14 B0250.15 B0250.19 B0273.1 B0280.9 B0303.4 B0336.14 B0336.16 B0350.68 B0350.69 B0350.72 B0350.78 B0350.80 B0350.82 B0350.84 B0361.11 B0365.10 B0365.8 B0379.8 B0393.10 B0393.12 B0403.13 B0432.10 B0457.11
B0457.12 B0478.23 B0478.25 B0478.26 B0491.6 B0491.t1 B0495.13 B0495.18 B0495.21 B0495.22 B0495.9 B0496.18 B0507.2 B0511.12 B0511.17 B0524.6 B0546.4 bag-1 bath-10 bath-25 bath-36 bath-38 bath-39 bath-42 bcl-7
ben-1 bet-2 bir-1 bli-4 bli-6 blos-8 bltp-3B bmk-1 bmy-1 bop-1 bra-1 bra-2 brc-1 brc-2 bre-4 btb-14 btbd-10 btf-1 bud-31 C01F4.9 C01G10.7 C02B10.3 C02B10.4 C02B10.72 C02B4.t2
C02F4.11 C03A3.2 C03A3.t1 C03H5.3 C03H5.5 C03H5.6 C04A11.2 C04A11.t1 C04A2.11 C04A2.14 C04A2.9 C04A2.t1 C04C11.18 C04C11.8 C04D8.4 C04G6.2 C05A9.11 C05B10.19 C05C12.10 C05D12.7 C05D12.9 C05D2.12 C05D2.13 C05E11.16 C05E7.t2
C06A1.9 C06A5.3 C06A6.14 C06A6.2 C06A8.13 C06A8.15 C06A8.17 C06E1.12 C06E4.16 C06E4.t1 C06G1.t1 C07A12.19 C07B5.9 C07E3.9 C07G1.10 C07G1.13 C07H6.2 C08B6.8 C08D8.3 C08D8.6 C08F8.13 C08F8.9 C08G5.9 C08G9.6 C09B7.7
C09B8.12 C09B8.14 C09D8.11 C09D8.12 C09D8.13 C09D8.5 C09E7.7 C09H10.11 C09H10.13 C10F3.16 C10G11.13 C10G11.6 C11D2.101 C11D2.98 C11E4.16 C11G10.6 C11G10.7 C11H1.7 C14A11.2 C14A11.6 C14B9.10 C14F11.14 C14F11.22 C14F5.11 C15A11.10
C15C6.3 C15C8.4 C15C8.5 C15F1.14 C15F1.15 C15H11.11 C15H9.9 C16A11.2 C16A3.11 C16B8.t2 C16B8.t3 C16C2.8 C16C8.18 C16D9.15 C16E9.10 C16E9.12 C16E9.14 C16E9.17 C16E9.21 C16E9.8 C17C3.22 C17C3.23 C17F3.4 C17G10.14 C17H12.10
C17H12.2 C17H12.32 C17H12.35 C18A11.13 C18A3.18 C18A3.20 C18B12.4 C18B12.9 C18B2.4 C18D1.13 C18D1.18 C18D1.21 C18E9.5 C23F12.4 C23H3.9 C23H4.10 C23H4.11 C24A11.13 C24A3.10 C24A3.11 C24A3.12 C24A3.14 C24A3.2 C24A8.8 C24A8.9
C24H12.4 C25A1.15 C25A1.16 C25A1.17 C25A1.18 C25A11.2 C25A8.5 C25A8.9 C25B8.9 C26B2.13 C26B2.7 C26C6.12 C26C6.13 C26C6.14 C26D10.3 C26D10.4 C26E1.4 C26E1.5 C26E6.15 C26F1.13 C26F1.14 C26F1.3 C26G2.8 C27C12.1 C27C12.4
C27D6.14 C27F2.6 C27F2.9 C27H6.12 C27H6.5 C28A5.7 C28A5.9 C28G1.2 C28G1.8 C28G1.9 C28G1.t1 C29A12.11 C29A12.15 C29A12.18 C29E4.11 C29E4.12 C29F7.t2 C29H12.12 C29H12.13 C30B5.11 C30B5.15 C30B5.2 C30C11.14 C30D11.2 C30E1.9
C30H6.9 C31E10.5 C31E10.6 C31H2.10 C31H2.11 C31H2.6 C31H2.8 C31H2.9 C31H5.4 C33A11.2 C33A12.3 C33A12.4 C33C12.1 C33D12.10 C33F10.17 C33F10.19 C33G3.12 C33G3.t2 C34B4.10 C34B4.13 C34B7.1 C34C12.2 C34C12.8 C34F11.10 C34F6.15
C34G6.13 C35A11.8 C35C5.16 C35C5.17 C35C5.18 C35E7.4 C35E7.6 C36B1.16 C36B7.6 C36E6.2 C36E8.11 C37A2.8 C37A2.t1 C37A5.12 C37A5.7 C37H5.15 C37H5.16 C37H5.5 C38C3.6 C38H2.2 C38H2.4 C39E6.11 C39E9.12 C39F7.5 C40C9.11
C40H1.11 C40H5.12 C40H5.13 C40H5.t1 C41D11.3 C42D4.13 C42D4.18 C42D8.14 C42D8.t1 C43F9.14 C43G2.30 C43G2.t1 C45B11.9 C45G9.11 C45G9.2 C46C2.12 C46C2.8 C46F11.8 C46H11.1 C46H11.10 C47D12.2 C47E8.4 C48A7.11 C48A7.13 C48A7.14
C48A7.5 C48D1.10 C48D1.13 C48D5.6 C49A9.10 C49C3.15 C49C3.6 C49H3.14 C49H3.3 C50B6.3 C50C3.16 C50C3.17 C50C3.5 C50F4.17 C50F4.18 C51E3.12 C51F7.3 C51F7.4 C52A11.5 C52B9.13 C52B9.14 C52E4.13 C52E4.14 C52E4.8 C53A5.13
C53B7.8 C53C11.7 C53C7.7 C53C7.t1 C53C7.t2 C53H9.2 C53H9.3 C54C6.10 C54C6.8 C54D10.19 C54D10.4 C54E10.6 C54E4.10 C54G4.12 C54G6.3 C54G6.6 C54H2.8 C54H2.9 C55A6.1 C55A6.10 C56C10.15 C56G2.16 cab-1 cacn-1 cah-1
cah-3 cah-4 calf-1 calm-1 cank-26 cap-1 cap-2 car-1 cash-1 casy-1 cat-6 cav-2 cbp-1 ccar-1 ccch-3 cccp-1 ccdc-12 ccm-3 ccnk-1 cct-1 cct-5 cct-6 cct-7 cct-8 ccz-1
cdc-14 cdc-42 cdc-48.1 cdc-6 cdc-73 cdf-1 cdgs-1 cdh-4 cdh-8 cdk-12 cdk-4 cdk-5 cdk-7 cdk-8 cdk-9 cdka-1 cdkr-3 cdl-1 cdr-6 cebp-1 cebp-2 cec-10 cec-5 ced-5 ceh-24
ceh-38 ceh-54 ceh-58 ceh-88 ceh-89 ceh-9 ceh-93 ceph-41 cept-2 cert-1 cest-26 cey-2 cey-4 cfim-1 cfim-2 cgh-1 chch-3 chd-7 chdp-1 che-12 chin-1 chmp-7 chn-1 chp-1 ciao-1
cic-1 cids-2 citk-1 citk-2 cka-2 ckb-4 cla-1 cle-1 clec-104 clec-126 clec-160 clec-164 clec-53 clec-87 clic-1 clip-1 clp-2 clpp-1 cls-2 clsp-1 clu-1 cmk-1 cmtr-1 cmtr-2 cnb-1
cnk-1 coa-1 coa-5 coel-1 cogc-2 cogc-8 coh-1 coh-3 col-157 col-185 col-2 col-38 col-55 col-63 col-71 col-8 com-1 copb-2 copg-1 copz-1 cox-10 cox-14 cox-4 cox-5A cox-5B
cox-6A cox-6B cpf-1 cpi-2 cpn-3 cpna-5 cpr-9 cpsf-1 cpt-1 cpt-2 crh-1 crh-2 cri-3 crn-1 crt-1 csc-1 csn-1 ctf-4 cup-14 cup-2 cutl-26 cwc-15 cwn-2 cyc-1 cyc-2.1
cyn-1 cyn-10 cyn-11 cyn-12 cyn-3 cyn-4 cyn-7 czw-1 D1005.9 D1007.15 D1007.20 D1007.22 D1025.10 D1046.10 D1046.11 D1046.13 D1046.2 D1046.t1 D1053.4 D1054.1 D1069.3 D2005.4 D2024.4 D2089.8 D2096.14
D2096.5 dad-1 daf-1 daf-15 daf-16 daf-18 daf-19 daf-3 daf-31 daf-41 dagl-2 dcaf-1 dcaf-13 dcap-1 dcn-1 dcp-66 ddp-1 ddr-2 ddx-15 ddx-17 ddx-23 dhhc-10 dhhc-14 dhhc-4 dhhc-7
dhhc-9 dib-1 did-2 die-1 din-1 disl-2 DL2.1 DL2.2 dlat-2 dlc-1 dld-1 dli-1 dlk-1 dmsr-2 dnbp-1 dnc-1 dnc-2 dnc-3 dnc-4 dnj-1 dnj-10 dnj-11 dnj-12 dnj-13 dnj-14
dnj-16 dnj-22 dnj-25 dnj-28 dnj-29 dnj-8 dnj-9 dnpp-1 dnsn-1 dock-11 dog-1 dop-4 dot-1.1 dpf-3 dpff-1 dph-3 dpm-3 dpy-22 dpy-23 dpy-26 dpy-27 dpy-30 drap-1 drr-2 dscc-1
dsh-2 dus-2 DY3.10 DY3.9 DY3.t1 dyrb-1 E01A2.9 E01B7.2 E01G6.12 E01G6.9 E01H11.t1 E02A10.3 E02D9.1 eaf-1 ears-2 eat-16 eat-6 ech-2 ech-5 eco-1 ecps-1 edc-4 eea-1 EEED8.15 EEED8.2
eef-1A.1 eef-1A.2 eef-1G eef-2 eel-1 eelo-1 eelo-2 efl-1 efr-3 EGAP3.4 egg-5 egl-19 egl-21 egl-27 egl-3 egl-30 egli-1 ego-2 ehbp-1 ehs-1 eif-1 eif-2A eif-2Balpha eif-2Bbeta eif-2Bdelta
eif-2Bepsilon eif-2Bgamma eif-2gamma eif-3.B eif-3.C eif-3.E eif-3.H eif-3.I eif-3.J eif-6 ekl-4 ekl-5 elks-1 elo-2 elof-1 emb-1 emb-27 emc-1 emc-6 enee-1 enpl-1 enu-3.1 eor-2 epg-2 epg-6
epg-7 epg-8 epn-1 ept-1 ercc-1 erd-2.2 ergi-3 ero-1 etr-1 ets-6 evl-14 exoc-8 exos-2 exos-3 exos-4.1 exos-8 F01D4.5 F01E11.10 F01E11.11 F01E11.13 F01E11.14 F01E11.15 F01G4.4 F01G4.6 F02C12.3
F02D10.11 F02D10.12 F02D10.14 F02D10.t2 F02E9.5 F02G3.3 F02G3.8 F07A5.4 F07C3.15 F07E5.5 F07F6.2 F07H5.5 F08B12.10 F08D12.12 F08F1.19 F08F1.t2 F08G12.3 F08G2.13 F08G2.5 F08G5.11 F08G5.20 F08G5.3 F08G5.t1 F08G5.t2 F09A5.11
F09B12.5 F09B9.6 F09C3.7 F09C3.8 F09C8.2 F09C8.6 F09D5.3 F09D5.4 F09D5.6 F09D5.7 F09D5.8 F09D5.9 F09E5.11 F09E5.18 F09E5.3 F09E5.9 F09F9.7 F09F9.9 F09G2.13 F09G2.14 F09G2.2 F09G8.13 F10C1.16 F10C1.t1 F10C2.10
F10D11.2 F10D7.5 F10E7.5 F10E9.11 F10E9.14 F10E9.19 F10E9.20 F10E9.21 F10E9.22 F10E9.4 F10E9.5 F10E9.7 F10F2.12 F10G8.10 F10G8.11 F11A10.6 F11A10.9 F11A6.14 F11A6.6 F11A6.7 F11C3.1 F11D5.12 F11D5.16 F11D5.23 F11D5.9
F11H8.6 F12A10.8 F12D9.15 F12D9.16 F12D9.17 F12D9.6 F12D9.8 F12D9.t2 F12D9.t4 F12F3.8 F12F6.11 F12F6.13 F12F6.14 F12F6.17 F13A7.14 F13C5.1 F13C5.2 F13D11.13 F13D11.17 F13D11.9 F13D12.11 F13E6.1 F13G3.10 F13H10.11 F13H10.8
F13H6.18 F13H6.19 F13H8.2 F15A2.8 F15A8.14 F15C11.5 F15C11.6 F15G9.8 F15G9.t1 F15G9.t2 F16A11.13 F16A11.7 F16B12.6 F16B3.3 F17A9.4 F17C11.15 F17C11.24 F17C8.10 F17E5.2 F18A1.11 F18A11.5 F18C5.14 F18G5.t2 F18H3.1 F20D1.13
F20D1.15 F20D1.16 F20D1.17 F20D12.12 F20D6.8 F20G2.6 F20G2.7 F21C10.10 F21D5.7 F21F12.2 F22B3.12 F22E12.9 F22F7.7 F22G12.4 F23C8.13 F23H11.5 F25B4.4 F25B4.7 F25D1.11 F25D7.11 F25D7.9 F25E5.1 F25F2.1 F25F2.3 F25H10.2
F25H10.5 F25H2.4 F25H8.2 F25H9.7 F26A3.4 F26D11.1 F26E4.14 F26E4.16 F26E4.3 F26F12.19 F26F2.7 F26F4.14 F27C1.17 F27C1.2 F27C1.4 F27D4.4 F27D4.7 F27D9.11 F28C10.3 F28C6.11 F28D1.13 F28E10.1 F28E10.12 F28E10.8 F28F5.9
F28F8.9 F29A7.3 F29A7.4 F29A7.6 F29B9.11 F29B9.12 F29B9.13 F29C4.12 F29C4.t1 F29F11.12 F29F11.13 F29F11.14 F29F11.7 F29F11.9 F29G9.10 F29G9.11 F30A10.14 F30A10.16 F30A10.9 F30F8.1 F30F8.10 F30H5.4 F31D4.10 F31D4.11 F31D4.2
F31D4.5 F31E8.12 F31E8.13 F31E8.16 F31E8.17 F31E8.20 F31F7.5 F31F7.6 F32A6.7 F32A6.t1 F32A7.8 F32B4.t1 F32B5.2 F32B5.7 F32B6.14 F32D1.3 F32D8.13 F32D8.15 F32D8.16 F32D8.17 F32E10.10 F33A8.11 F33A8.4 F33C8.7 F33C8.8
F33C8.9 F33G12.9 F33G12.t1 F33H2.2 F33H2.3 F34D10.3 F34H10.4 F35A5.8 F35D2.12 F35D2.13 F35G12.7 F35G2.3 F36A2.7 F36A2.9 F36D3.1 F36D4.5 F36H1.11 F36H9.7 F37A4.10 F37A8.5 F37F2.2 F37F2.4 F38A1.8 F38A5.2 F38B2.4
F38B6.12 F38B6.15 F38B6.22 F38B6.3 F38B6.9 F38E1.6 F38E11.24 F38E11.9 F38G1.t2 F38H4.15 F38H4.16 F39B2.14 F39B2.3 F39C12.1 F39E9.10 F39G3.3 F39H11.1 F40A3.7 F40E10.9 F40F11.3 F40F11.5 F40F11.6 F40F4.7 F40F8.1 F40F9.15
F41C6.12 F41D9.t3 F41H10.3 F42A10.12 F42A10.t1 F42A10.t2 F42A6.6 F42C5.13 F42C5.14 F42C5.16 F42C5.9 F42D1.6 F43B10.3 F43D2.13 F43D2.8 F44A2.13 F44B9.11 F44E2.3 F44E2.8 F44E2.9 F44E5.10 F44E5.13 F44E5.4 F44E5.5 F44E5.6
F44E5.7 F44E7.17 F44E7.4 F44G4.3 F45B8.16 F45B8.20 F45E1.11 F45E4.6 F45H11.10 F46B6.16 F46B6.18 F46B6.2 F46C5.4 F46C5.9 F46F11.8 F46F2.12 F46F2.9 F46F3.10 F46F3.14 F46F3.18 F46F3.6 F46F6.5 F46F6.7 F46G11.19 F46G11.4
F46G11.t1 F46G11.t2 F46H5.2 F46H5.3 F47B10.11 F47B7.10 F47B7.2 F47C8.3 F47F6.13 F47G4.13 F47G6.t1 F48A11.4 F48C1.3 F48F7.6 F49C12.9 F49E10.12 F49E10.15 F49E10.17 F49E10.19 F49E10.21 F52A8.3 F52B10.17 F52B10.18 F52B10.21 F52B5.7
F52C12.2 F52D10.12 F52D10.7 F52D10.9 F53A2.1 F53A2.11 F53A2.3 F53A2.9 F53B7.12 F53C11.5 F53C3.6 F53F10.7 F53F8.5 F53H4.6 F54A3.10 F54B11.5 F54B3.4 F54C4.4 F54C8.10 F54C8.6 F54C8.9 F54C9.12 F54C9.14 F54C9.16 F54C9.17
F54D10.5 F54D11.4 F54D5.18 F54D5.22 F54D5.5 F54D5.9 F54D8.6 F54D8.7 F54D8.8 F54E4.10 F54E4.13 F54E4.15 F54E4.3 F54E4.9 F54E7.10 F54E7.11 F55A11.1 F55A11.10 F55A11.11 F55A11.13 F55A3.7 F55A4.11 F55A4.12 F55B12.15 F55C10.7
F55C10.8 F55C10.9 F55D10.4 F55D10.7 F55F1.7 F55F3.9 F55G7.6 F55G7.t2 F56A11.14 F56A12.8 F56A8.3 F56B3.11 F56C11.3 F56D12.10 F56E3.12 F56E3.20 F56E3.6 F56E3.7 F56F10.2 F56F3.10 F56F3.11 F56G4.6 F57A10.2 F57B10.17 F57B7.6
F57B7.9 F57C7.12 F57C7.14 F57C7.8 F57F10.3 F57F5.t1 F57G12.1 F57G12.11 F57G12.6 F57H12.10 F58A3.6 F58A4.6 F58B3.6 F58F12.11 F58F12.3 F58F12.8 F58F9.1 F58G1.11 F58G11.8 F58H1.11 F58H1.12 F58H1.13 F58H1.17 F59A6.11 F59B10.7
F59C12.4 F59C6.15 F59C6.18 F59C6.19 F59D12.11 F59D12.8 F59F5.8 farl-11 fars-1 fars-3 fat-3 fat-4 fau-1 fbxa-10 fbxa-124 fbxa-137 fbxa-141 fbxa-153 fbxa-3 fbxa-63 fbxa-90 fbxb-58 fbxb-85 fbxc-19 fbxc-23
fbxc-33 fbxc-44 fbxc-58 fbxl-2 fbxl-3 fcd-2 fce-2 fdx-2 fem-2 fib-1 fic-1 fipr-17 fkb-6 fkb-7 fkh-7 flcn-1 fld-1 flp-1 flp-18 flp-22 flwr-1 fmi-1 fmil-1 fnta-1 fox-1
frpr-14 ftt-2 fust-1 fzo-1 fzy-1 gap-1 gap-2 gar-2 garr-1 gars-1 gbas-1 gclm-1 gcn-1 gcn-2 gcst-1 gcy-33 gei-6 gex-3 gex-4 gfm-1 gid-1 gid-7 glb-18 glc-2 gldi-1
gldi-4 gldi-8 glel-1 glit-1 glr-1 glr-2 glr-5 glr-6 gly-9 gmn-1 gmps-1 gogo-1 golg-4 gop-1 gopc-1 gpa-9 gpap-1 gpb-2 gpcp-1 gphr-1 gpi-1 gpr-158 gpr-2 gras-1 grk-2
grp-1 gsa-1 gsox-1 gsp-2 gss-1 gst-30 gta-1 gtap-2 gtf-2E2 gtsf-1 gut-2 H01A20.4 H01G02.10 H01G02.8 H01G02.9 H04D03.5 H06A10.3 H06A10.t1 H06I04.10 H06I04.3 H06I04.9 H09I01.2 H12I19.115 H13J03.1 H13J03.2
H14E04.2 H18N23.2 H21P03.7 H28G03.2 H28G03.7 H28G03.8 H32C10.95 H32C10.97 H35B03.1 H35B03.2 H41C03.3 H43I07.4 hach-1 haf-3 haf-7 haps-1 har-1 hat-1 hcp-3 hel-1 hex-3 hgap-1 hgap-2 hhat-1 hif-1
him-17 him-19 hinf-1 hint-3 hip-1 hira-1 his-31 his-32 his-37 his-61 his-62 his-67 his-68 his-71 hlh-11 hlh-15 hlh-34 hmg-1.2 hmg-11 hmg-20 hmg-4 hmgr-1 hmgs-1 hmp-1 hmr-1
